Gene list: K029AX_SKIN
Species: Homo sapiens
Database: Harmonizome dataset CCLE Cell Line Proteomics
Description: Cutaneous Melanoma cell line (Cancer Cell Line Encyclopedia)
Link: https://depmap.org/portal/cell_line/K029AX_SKIN
Set type: cell line
Association: gene-cell line associations by differential expression of genes across cell lines
Measurement: protein expression by mass spectrometry

Genes (322):
C12orf43, SCARF2, NECTIN3, PKP3, POLE4, INO80C, NECTIN2, MVB12B, RCOR1, SERPINB9, NAA30, KCTD1, HLA-B, FST, FHL1, SATB2, POLA2, CFDP1, BST2, HDIP1, EIF4E, AP1M2, LOXL4, CSRP2, ZDHHC8,
HES1, TMEM109, GTF2H4, ZFPM1, CBX5, EEPD1, TMEM168, YAF2, ALCAM, MRPL18, RNF139, FAM76A, DNAJC9, ACP6, ARMCX1, SPRYD3, HELZ2, CADM4, FYN, PPM1G, DPYSL5, YEATS4, CLASP2, TLE4, KRT16,
SYTL5, ARFIP1, PABIR2, FERMT1, SLC38A2, RPL10A, PLBD1, LCORL, LYPLA2, TUB, EXOC3L4, GATM, DUSP11, MRPL52, RPUSD3, PYCR1, RSBN1, ABHD11, C8orf82, SLC25A24, CERS6, NOC3L, ZBED4, APOBEC3C, CSNK1G1,
KRT14, NDUFS6, DNAJC24, GPN2, RRS1, PAK3, TXNL4A, BRI3BP, TRRAP, AZF1, PMF1-BGLAP, RING1, AKAP4, NFIB, PRKD2, PITRM1, PTP4A2, MAP2K3, TENM2, ACOT13, SUMF1, PIN4, NMNAT3, LPIN1, SMCHD1,
TXLNA, CETN2, PSMD5, SLC35C1, EHD3, BASP1, DYNC1I2, MYADM, KANK4, STXBP6, ECI1, TPMT, UHRF2, LIPE, UPF3B, TXNDC11, RIGI, MCUB, GEMIN5, PTEN, HLA-A, ME3, ZSCAN26, NBEAL1, ZBTB7B,
FLCN, MYL6, ARHGAP30, SYNGR1, ITIH4, RPL27A, NDST1, TANK, SPIN4, COMMD5, SAMHD1, VAMP4, NDUFB10, SPINDOC, SRPRA, PTGS1, SLC39A8, ATP1B3, SIK3, TADA3, PNPT1, SRRT, PDS5A, VPS18, SLX4,
ULK1, APOBEC3F, CEBPG, SORBS2, SESTD1, CCDC12, EIF3G, FDXR, BCL7A, VPS13A, MTBP, PLAUR, BLOC1S6, IVL, EPS8L2, ASCC1, GOLGA7, XRN2, LRP11, USP4, GBF1, MRPL20, ZC2HC1A, RACGAP1, NUP50,
P3H4, PTPN18, KAT5, ATXN7, RHEBP1, LYPD3, CLDN3, LZTS2, RELA, HBA1, ATAD2, CLGN, PTPRC, CEBPA, SMC3, COL11A1, MTCL1, COX6C, COX7A2L, GJA1, KRT18, CTNNA2, NCOR2, MANEAL, RFX7,
WDR35, ACY1, MBTPS1, RPL19, BRCA1, FHIT, PGLS, CTNNA1, OSBPL6, TSLIG3C, ARHGDIB, RNPS1, CORO2A, SEH1L, POLDIP2, SVIL, ZBED1, SYTL1, PCDH7, MEGF9, CDKN2A, IDH3G, HSD17B12, CYP2S1, HOOK1,
TMEM87A, UBN2, NDUFAF4, CHAF1A, ELOF1, SYNGAP1, HCFC1, CYFIP2, CDCA2, HLA-C, SYVN1, XRN1, TRPC4, MRPL48, RAB23, MYH11, TRIM72, PPP2R5C, PPP1R2, DOT1L, MCFD2, CFI, UFD1, EMC3, ZNF282,
ZSCAN18, GTF3C2, PEBP1, TAF4, HAUS8, SEMA4D, CAV2, TBL1X, TRMT2B, SLC61A1, NANP, HPCAL1, C2CD2, TSC22D1, CPA4, CBX4, CERT1, NENF, SLC6A2, ERCC8, CUX1, UNG, PTK2, PELO, TNPO3,
NELFE, LRRC45, MECOM, ARPC5, SERBP1, GNPNAT1, EEF1G, TPM1, RBM23, KMT2A, SERPINC1, IPO9, POFUT1, FAM234A, EPN3, PSMC3IP, MBL2, CCDC167, TSPAN6, AAGAB, CD58, MAST2, DENR, MAP4, HIP1R,
RRM2B, ZFYVE21, RPL30, MTERF1, POGLUT3, CCDC14, UBE2L3, PDE1C, MRPL14, EFEMP1, SLC25A5, PFKFB4, MAF1, DGAT1, GTF2H3, MRPS17, DIABLO, MTG1, S100P, TBC1D15, MYOF, ACAP2
